Organism: Homo sapiens
Source: ChEA3 tissue library, upper GI
Content: genes co-expressed with the factor in samples of this tissue

Co-expressed genes (300):
AC093107.7, CRYBB3, AC108059.1, RP11-667F9.1, NPFFR2, RP11-560I19.2, IGHV3-73, RPL26P30, CTD-2014B16.2, GALNT8, SSX2, RP4-604A21.1, MCF2, NPTX1, RFPL3S, ONECUT1, SLC12A1, PPP1R36, ACTMAP, RP11-248J23.5, YWHAEP7, FER1L5, ZFX, TFAP2B, CCER2,
SLC30A9, MRM2, ETFRF1, CCDC9B, PACRG, CUL2, C10orf53, NUDT7, ACTR6, FAM153A, NRAP, RP11-44F14.1, EID2, PPIAL4A, RPS20P24, RP11-241F15.10, CFAP144P1, RP11-615I16.1, RP11-234N17.1, AC012671.2, RP11-404O13.4, RP3-347M6.1, POTEB3, RP11-420H19.3, PIGBOS1,
GRIP1, RP11-306I1.1, BABAM2, TPST1, SPMIP4, PPP1R2B, C16orf86, BTG3P1, WNT5B, TNNT3, SLC35G1, QPCTL, TLNRD1, MYPOP, PLCH1, MYPN, POTEH, BTBD10P2, BCORL1, LORICRIN, CTD-2090I13.3, RPS10P20, MRPL28, ADORA2A, ALG14,
DENND2D, TNFRSF25, ZNF320, SLC30A3, FNDC1, TBR1, CERT1, MOG, SAMD13, RP11-159J3.1, OSR2, LNPK, FCRL1, AP000568.2, RPS4XP23, CCDC163, ZSCAN18, TEKT3, CASKIN1, KASH5, CTB-50L17.10, SSX2B, HPCA, C19orf25, GPR135,
KIAA0825, IMPG2, PRSS54, RP3-455J7.3, FAM120B, RP1-130L23.1, FBXO44, ZNF441, EVI5L, FAM238B, IGF2, RP11-407P2.1, RPL18AP3, RP11-7F17.1, C2orf69, STOML2, ID4, ARHGAP24, LRRC37A7P, TSLIG2, AC010677.5, RP11-465N4.2, RTCA, AP000275.65, CACNA2D3,
C11orf98, FUOM, GLRA3, RAB5A, MTCO1P2, TOP6BL, FTH1P8, PLEKHA8, RP11-599B13.6, SLC38A11, RALGPS1, CCDC200, CNOT10, BAIAP3, SOX6, APLNR, MYO19, ATP6AP1, ZDHHC18, MANBAL, MARCKSL1P2, PCDHGB9P, SAMD1, MNX1, IVD,
CAMK2D, TECPR2, ARHGAP30, ASPHD1, PGAP3, HMGB3, PRAMEF14, RPL21P119, PPP1R16A, WASHC3, ZNF551, GRIA1, IFT52, KHK, CTD-2192J16.20, RP11-371A22.1, GABPA, SP4, PINLYP, MCPH1, CAPN12, PLEKHG1, DYNC1LI1, LINC00933, TRA2A,
SNX9, NAA80, FGF9, NUDT8, PLCL1, TIPE3, GPAA1, THBS3, CMAS, RTCB, MARCHF9, BICRA, AC018892.9, WAC, WSB1, LRRC37A9P, CIMIP5, KIAA0319L, ZCCHC2, TEDC2, PLCXD2, C16orf95, IKBKG, RP11-43F13.1, TRIM71,
AC018463.5, AC090154.1, ILDR1, FAM185BP, RP11-687F6.4, CHID1, UNC5C, IGSF9, C11orf71, TCF24, SLC2A4RG, STEAP1B, CTD-3035D6.1, DUTP8, FOXH1, CH507-9B2.1, DCAF8L2, RP11-317G22.2, SNRPCP8, PATZ1, NOP10, DSCR8, RP11-200A13.2, AC073055.2, MBIP,
SNRPD3, NMD3P1, H2BC27P, TLE1P1, SLC5A1, AC022210.2, TCF25, DPM3, TXNDC2, TNRC18P3, TMEM39B, ROGDI, CYP21A2, FBXL12, TMEM161A, SSX5, MTCYBP18, PHLDB3, UPK3BL1, LAMTOR2, CTC-281F24.3, LRFN4, MEIOC, RP11-463O9.1, INHBE,
GPR15LG, VEGFB, SLC35D2, RP11-401E5.2, RPL35AP35, GPR19, RPS5P2, METTL2A, TMEM89, CORIN, CFAP144, PDP2, NCKIPSD, MTND6P4, MRPS17P1, AP000721.4, HERPUD2, NUP58, C10orf143, POLR3G, AC008686.1, CTBP2, LRRC73, BACC1, CFAP263,
DNPH1, FGFR3, PSMA2P3, CLEC17A, CCT6B, MAP3K13, MKRN2, RHNO1, SERPINI2, ELF2, SLC7A9, NAGK, NMI, ZDHHC1, TREML2, DHRS2, SLC35E2B, OSGIN2, DGCR6, FMN2, CYP11A1, CUTA, FAU, FBF1, TRPC6

Transcription factor: THAP1 (THAP domain containing 1)
